# TG(18:3(6Z,9Z,12Z)/20:2n6/o-18:0)

Organism: Homo sapiens
Source: Harmonizome dataset HMDB Metabolites of Enzymes
Set type: metabolite
Association: protein-metabolite associations by manual literature curation
Measurement: association by literature curation

Genes (34):
APOA1, APOA4, APOA5, APOB, APOC3, APOE, CD36, CEL, CES1, CETP, CPT1A, CPT1B, CPT2, DGAT1, DGAT2, LIPA, LIPC, LIPE, LIPF, LIPG, LPL, MGLL, MOGAT1, MOGAT2, MOGAT3,
MTTP, P4HB, PLB1, PNLIP, PNLIPRP1, PNLIPRP2, PNPLA3, PNPLA4, SLC27A1

Link: http://www.hmdb.ca/metabolites/HMDB53096
